GO term: inhibitory MHC class Ib receptor activity
Species: Homo sapiens
Database: Gene Ontology annotations
Description: Combining with a MHC class Ib protein complex to mediate signaling that inhibits activation of a lymphocyte.
Identifier: GO:0062080
Parent terms: is a MHC class Ib receptor activity
Child terms with annotated genes: HLA-E specific inhibitory MHC class Ib receptor activity (2)
Aspect: molecular function
Evidence codes: IBA biological aspect of ancestor; IDA direct assay

Genes annotated directly (1):
- KLRC1 (killer cell lectin like receptor C1): enables, IDA PMID:37264229; IBA

Further genes annotated to more specific terms (1):
KLRD1
